rough endoplasmic reticulum lumen (GO:0048237)
Homo sapiens, miEAA, GO Annotations indirect mature

microRNAs (70):
- hsa-miR-106a-5p
- hsa-miR-383-3p
- hsa-miR-4293
- hsa-miR-6790-3p
- hsa-miR-4454
- hsa-miR-767-5p
- hsa-miR-4781-3p
- hsa-miR-519d-3p
- hsa-miR-3613-3p
- hsa-miR-7153-3p
- hsa-miR-4796-3p
- hsa-miR-6790-5p
- hsa-miR-95-5p
- hsa-miR-548s
- hsa-miR-519a-3p
- hsa-miR-6821-3p
- hsa-miR-7156-3p
- hsa-miR-6131
- hsa-miR-372-5p
- hsa-miR-4325
- hsa-miR-138-2-3p
- hsa-miR-4418
- hsa-miR-17-5p
- hsa-miR-7703
- hsa-miR-3691-3p
- hsa-miR-342-3p
- hsa-miR-371b-5p
- hsa-miR-3609
- hsa-miR-5590-3p
- hsa-miR-371a-5p
- hsa-miR-3174
- hsa-miR-509-3-5p
- hsa-miR-6843-3p
- hsa-miR-93-5p
- hsa-miR-574-5p
- hsa-miR-4701-5p
- hsa-miR-106b-5p
- hsa-miR-5186
- hsa-miR-1184
- hsa-miR-4668-3p
- hsa-miR-3187-3p
- hsa-miR-4435
- hsa-miR-140-3p
- hsa-miR-4716-5p
- hsa-miR-373-5p
- hsa-miR-519b-3p
- hsa-miR-3663-5p
- hsa-miR-1228-3p
- hsa-miR-4755-3p
- hsa-miR-6721-5p
- hsa-miR-378a-5p
- hsa-miR-548ah-5p
- hsa-miR-3659
- hsa-miR-20b-5p
- hsa-miR-649
- hsa-miR-6501-3p
- hsa-miR-20a-5p
- hsa-miR-509-5p
- hsa-miR-588
- hsa-miR-615-3p
- hsa-miR-526b-3p
- hsa-miR-519c-3p
- hsa-miR-6848-3p
- hsa-miR-197-3p
- hsa-miR-6767-3p
- hsa-miR-7977
- hsa-miR-616-5p
- hsa-miR-4658
- hsa-miR-142-5p
- hsa-miR-26b-5p
